# establishment or maintenance of cell polarity

Organism: Rattus norvegicus
Source: Gene Ontology annotations
Aspect: biological process
Evidence codes: IBA biological aspect of ancestor; IDA direct assay; IEA electronic annotation; IMP mutant phenotype; ISO sequence orthology; ISS sequence or structural similarity

Any cellular process that results in the specification, formation or maintenance of anisotropic intracellular organization or cell growth patterns.

Genes annotated directly (9):
- Actb (actin, beta): involved in, ISO
- Apc (APC regulator of WNT signaling pathway): involved in, IDA PMID:12610628
- Carmil2 (capping protein regulator and myosin 1 linker 2): involved in, ISO
- Cd3g (CD3 gamma subunit of T-cell receptor complex): involved in, ISS; ISO
- Gsk3b (glycogen synthase kinase 3 beta): involved in, IDA PMID:12610628
- Parva (parvin, alpha): involved in, ISS; ISO
- Prickle1 (prickle planar cell polarity protein 1): involved in, ISO
- Snap91 (synaptosome associated protein 91): involved in, IMP PMID:18842885
- Spint2 (serine peptidase inhibitor, Kunitz type, 2): acts upstream of or within, ISO | involved in, IBA

Genes annotated directly: involved in, IBA (15):
Rras2, Pard6b, Pard6a, Rras, Ankrd6, Rac1, Rac3, Rhog, Mras, Kiaa1614, Fscn1, Rerg, Fscn2, Rhobtb1, Fscn3

Genes annotated directly: acts upstream of or within, ISO (14):
Actr2, Rpgrip1l, Ift80, Nphp3, Ehbp1l1, Clasp2, Stk25, Syne2, Cep290, Fat1, Ctnna1, Actr3, Lims1, Macf1

Genes annotated directly: involved in, IEA (4):
- Crb1 (crumbs cell polarity complex component 1)
- Dchs2 (dachsous cadherin-related 2)
- Dlg5 (discs large MAGUK scaffold protein 5)
- Pard3 (par-3 family cell polarity regulator)

Further genes annotated to more specific terms (167):
Phldb2, Jam3, Ttc8, Ska2, Arhgef2, Ift20, Kcnj8, Cdc42, Inppl1, Wnt7a, Hes1, Ust, Ezr, Patj, Prkci, Amotl1, Dctn1, Pafah1b1, Fgf13, Wnt7b, Kat5, Dlg1, Mcph1, Pdlim1, Kcnq2,
Nek3, Dlg2, Parvb, Igf1r, Pax6, Alpk2, Nsfl1c, Pkhd1, Aqp1, ENSRNOG00000066330, Myo18a, Lrrc1, Bccip, Spdl1, Foxf1, Map2, Rab11fip2, Cyth3, Nckap1, Traf3ip2, Ccdc57, Arhgap35, Msn, Rhoq, Camsap3,
Sapcd2, Golph3, Fam89b, Ccl21, Rab10, Mos, Cenpa, Ndc80, Exoc4, Prkcz, Ccl19, Dock2, Llgl1, Ckap5, Lmna, Sipa1l3, Wnt5a, Amot, Tsc2, Fez1, Lrrc7, Brsk1, Kif26b, Pak1, Ska3,
Clasp1, Myo9a, Gpsm1, Sh3bp1, Misp, Ccdc66, Crtam, Erbin, Dynlt1, Coro7, Foxj1, Itgb1, Myo9b, Spag6l, Zw10, Map4, Syne4, Stk11, Enkd1, Pdcd6ip, Ilk, Frmd4a, Cdx2, Cdk5rap2, Shh,
Rhou, Gpsm2, Amotl2, Fermt1, Dlg3, Hes5, Cyp26b1, Diaph3, Frmd4b, AABR07028615.1, Gja1, Mtcl1, Dock7, Scrib, Pkd1, Hey1, Spry1, Arpc5, Ptk7, Tcf15, Spry2, Ophn1, Brsk2, Dst, Ccdc85c,
Numa1, Ooep, Wee1, Htt, Lama1, Ska1, Crk, Ephb1, Pals1, Slc9a6, Cyth1, Lhx2, Arf6, Hdac3, Cfl1, Wdr1, Sdccag8, Ndel1, Arl14, Map1b, Atn1, Mapre1, Rhov, Nherf1, Prickle2,
Spag5, Rhoa, Nckap1l, Crb2, Ank3, Crkl, Wnt11, Fbf1, Arf4, Myh9, Mark2, Ubxn2b, Vangl2, Fgf10, Nde1, Llgl2, Kif2c

Identifier: GO:0007163
Parent terms: is a cellular process
Child terms with annotated genes: establishment or maintenance of polarity of embryonic epithelium (3); establishment or maintenance of polarity of follicular epithelium (1); establishment of cell polarity (140); maintenance of cell polarity (14); establishment or maintenance of cytoskeleton polarity (10); establishment or maintenance of neuroblast polarity (3); establishment or maintenance of bipolar cell polarity (49); establishment or maintenance of monopolar cell polarity (25); establishment or maintenance of cell polarity regulating cell shape (3)
